Organism: Homo sapiens
Source: Harmonizome dataset HMDB Metabolites of Enzymes
Set type: metabolite
Association: protein-metabolite associations by manual literature curation
Measurement: association by literature curation

Genes (34):
APOA1, APOA4, APOA5, APOB, APOC3, APOE, CD36, CEL, CES1, CETP, CPT1A, CPT1B, CPT2, DGAT1, DGAT2, LIPA, LIPC, LIPE, LIPF, LIPG, LPL, MGLL, MOGAT1, MOGAT2, MOGAT3,
MTTP, P4HB, PLB1, PNLIP, PNLIPRP1, PNLIPRP2, PNPLA3, PNPLA4, SLC27A1

Gene list: TG(20:3(5Z,8Z,11Z)/18:4(6Z,9Z,12Z,15Z)/24:1(15Z))
Link: http://www.hmdb.ca/metabolites/HMDB51303
